# ZNF561 (zinc finger protein 561)

Organism: Homo sapiens
Source: ChEA3 tissue library, other lower GI
Content: genes co-expressed with the factor in samples of this tissue

Co-expressed genes (300):
THOC1, FKTN, TIAL1, IFT80, FAM13B, NFYA, RBAK, ZNF41, UBA3, OTUD4, PAN3, HP1BP3, GNPDA2, BMI1, DIMT1, ZBTB1, DCAF17, WDR35, KPNA3, MBTD1, RBM26, ZBTB33, RB1, MTERF3, UBXN7,
FBXO11, MTX3, PAPOLA, SFPQ, PURB, CGGBP1, PRPF39, ATF2, RPRD1A, CDC27, POLI, ZNF146, MYSM1, MAP4K5, CNOT6, SS18, RANBP6, ZNF117, YTHDC2, TRAPPC6B, ARMCX3, EFCAB7, DPY19L2P1, ZRANB2, LONRF1,
TMED8, ZNF25, SPATA31H1, ZNF354C, ZNF10, DDHD2, RNF146, DDX17, TASOR, TRAPPC13, SPIN3, CBFB, OXR1, PRKD3, RP11-192M23.1, SRSF6, TIGD7, SLC25A36, INTS2, IPO7, ZNF248, TIA1, PCNX4, TMED10, SMARCAD1,
XPO1, DDX6, MIOS, MANEA, CLK4, POT1, TMEM263, DCUN1D4, GXYLT1, ZNF107, GABPA, MAP3K7, DPY19L3, ORMDL1, MIS12, SLC25A40, GTF2H2C_2, HAUS6, CCNJ, MICU2, MARCHF5, ETAA1, TRPC1, TTC14, SLC30A6,
ZNF449, RRM2B, ZNF655, SYNCRIP, BCLAF1, NEMP1, ERGIC2, TRMT13, PCMTD2, ZBTB26, KLHL9, ZKSCAN1, ZHX1, PEX3, SOCS4, KLHL7, ZKSCAN8, ZNF300, ZNF17, CCDC14, ZNF624, ZNF182, HNRNPU, LIG4, TAB3,
FHIP2A, GOPC, SF3B1, SLC35A5, WDR26, TCAIM, ZNF443, CCNC, NRDC, SPIN1, ZDHHC17, CCNT1, ZNF197, MFN1, ZNF84, ZNF736, FZD6, DMTF1, AEBP2, CTC-493P15.2, TMED2, GPR180, ZNF770, RIMOC1, HECTD2,
RP3-468K18.6, PABIR2, TRIM33, CALM2P2, BBS10, DCLRE1A, POLR2B, PTAR1, SRSF10, LANCL1, QKI, ZBED5, SLC35B3, TAS2R20, ZNF260, CCDC82, B3GALNT1, WDR5B, CMTR2, GOLGA8J, APPBP2, RAB11FIP2, ZNF780B, CRYZP1, NUFIP2,
ZNF510, LYSMD3, FRS2, GASK1B, RBBP4, SNX14, INTS8, MASP2, ERI1, GEN1, SLC22A16, IQCB1, FAM111A, FAM120C, C2CD5, BPNT2, FBXW2, USPL1, ZNF83, RPS6KB1, DZIP3, B3GLCT, RBBP9, BRAF, PDCD6IP,
MFAP3, UBA5, RP11-686D22.3, C5orf22, EPM2AIP1, CPSF6, ADAM10, TMEM106B, YAP1, ATAD1, GTF2A1, ALG10B, ZFP28, RP11-382D8.3, HLTF, IGIP, SCRN3, MOSPD2, RCOR3, CDH12P2, USO1, AC005517.3, ZBTB6, GTF2IP9, IREB2,
PCMTD1, TSSK4, ELOVL5, UBE2Q2, KYAT3, BLZF1, YME1L1, ZC3H7A, FAN1, ZFP2, RC3H2, WDR44, TUBE1, ZNF24, PLEKHA8, FAM76B, METTL4, CTAGE7P, BNIP2, MFAP3L, GOLGA8N, TMEM123, LZTFL1, GOLT1B, CNEP1R1,
TBC1D15, NFAT5, FMR1, ABCE1, ZMYND11, ZNF702P, TMEM184C, TNKS2, MED23, TMX3, FOXD4L5, IMPACT, ZNF326, TSLIG3B, RP3-382I10.7, CEP120, ZBTB41, PRDM10, PPP2R5E, LTN1, PRKAR1A, SS18L1, ERI2, CERT1, NUP58,
HERC2P9, PIGN, MAPK8, TOP2B, MARCHF7, NEDD1, PSIP1, AFF4, PRPS1P2, RP11-632K20.7, AP1G1, SLAIN2, USP14, IDE, RWDD4, STAM2, FUBP1, ZSCAN29, ELMOD2, AC136352.3, AKAP11, G3BP1, OSBPL9, GPBP1, CATSPERE
